Organism: Arabidopsis thaliana
Source: Gene Ontology annotations
Aspect: molecular function
Evidence codes: IBA biological aspect of ancestor; IEA electronic annotation; IMP mutant phenotype

Genes annotated directly (6):
- AT1G75180: enables, IBA
- AT1G01500: enables, IBA
- AT3G19480: enables, IEA; IBA
- EDA9: enables, IMP PMID:30787133; IEA; IBA
- PGDH: enables, IEA; IBA
- AT1G72190: enables, IBA

GO term: phosphoglycerate dehydrogenase activity
Catalysis of the reaction: 3-phosphoglycerate + NAD+ = 3-phosphohydroxypyruvate + NADH + H+.
Identifier: GO:0004617
Parent terms: is a oxidoreductase activity, acting on the CH-OH group of donors, NAD or NADP as acceptor
